superoxide dismutase copper chaperone activity
Homo sapiens, Gene Ontology annotations

A copper chaperone activity that specifically delivers copper to the Cu-Zn superoxide dismutase, to activate superoxide dismutase activity.

Identifier: GO:0016532
Synonyms: superoxide dismutase copper carrier activity
Parent terms: is a copper chaperone activity
Aspect: molecular function
Evidence codes: IBA biological aspect of ancestor; IDA direct assay; IEA electronic annotation; ISS sequence or structural similarity; NAS non-traceable author statement; TAS traceable author statement

Genes annotated directly (3):
- PARK7 (Parkinsonism associated deglycase): enables, IDA (has input SOD1) PMID:24567322
- CCS (copper chaperone for superoxide dismutase): enables, TAS; IBA
- ATP7A (ATPase copper transporting alpha): enables, ISS; IEA

Complexes and other annotated entities (1):
- CCS-SOD1, oxidative stress response complex: enables, NAS PMID:32794552
